# abnormal alisphenoid bone morphology

Organism: Mus musculus
Source: Mouse Genome Informatics, Mammalian Phenotype annotations of single-gene genotypes

any structural anomaly of either of the broad curved wing like expanses on each side of the sphenoid bone in adults; may exist independently in the young

Genes whose perturbation gives this phenotype (12):
- Far (first arch): Far/Far PMID:7440954
- Foxc2 (forkhead box C2): Foxc2<tm1Miu>/Foxc2<tm1Miu> PMID:9409679
- Rara (retinoic acid receptor, alpha): Rara<tm1Ipc>/Rara<tm1Ipc> PMID:9376317
- Ednra (endothelin receptor type A): Ednra<tm1Ywa>/Ednra<tm1Ywa> PMID:15306564; Ednra<tm1Hku>/Ednra<tm1Hku> PMID:18199583
- Fgfr1 (fibroblast growth factor receptor 1): Fgfr1<tm2Jrt>/Fgfr1<tm2Jrt> PMID:12514106
- Dlx2 (distal-less homeobox 2): Dlx2<tm1Jlr>/Dlx2<tm1Jlr> PMID:7590232; Dlx2<tm1Jlr>/Dlx2<tm1Jlr> PMID:9187081
- Gja1 (gap junction protein, alpha 1): Gja1<tm1Kdr>/Gja1<tm1Kdr> PMID:11076975
- Bmp7 (bone morphogenetic protein 7): Bmp7<tm1Kry>/Bmp7<tm1Kry> PMID:7590255
- Gsc (goosecoid homeobox): Gsc<tm1Bhr>/Gsc<tm1Bhr> PMID:7555726
- Dlx5 (distal-less homeobox 5): Dlx5<tm1Jlr>/Dlx5<tm1Jlr> PMID:10433912; Dlx5/Dlx6<tm1Levi>/Dlx5/Dlx6<tm1Levi> PMID:12434331; Dlx5<tm1Levi>/Dlx5<tm1Levi> PMID:10433909
- Otx2 (orthodenticle homeobox 2): Otx2<tm1Sia>/Otx2<+> PMID:7590242
- Dlx6 (distal-less homeobox 6): Dlx5/Dlx6<tm1Levi>/Dlx5/Dlx6<tm1Levi> PMID:12434331

Further genes annotated to more specific terms (10):
- Alx1 (ALX homeobox 1)
- Bnc2 (basonuclin zinc finger protein 2)
- Ece1 (endothelin converting enzyme 1)
- Gas1 (growth arrest specific 1)
- Ift140 (intraflagellar transport 140)
- Mn1 (Mn1 proto-oncogene, transcriptional regulator)
- Prrx1 (paired related homeobox 1)
- Ptch1 (patched 1)
- Scube1 (signal peptide, CUB domain, EGF-like 1)
- Tgfb2 (transforming growth factor, beta 2)

Identifier: MP:0003235
Synonyms: abnormal great wing of the sphenoid bone; abnormal greater wing of the sphenoid bone
Parent terms: is a abnormal sphenoid bone morphology
Child terms with annotated genes: absent alisphenoid bone (4); small alisphenoid bone (9)
